Transcription factor: ZBTB45 (zinc finger and BTB domain containing 45)
Species: Homo sapiens
Database: ChEA3 tissue library, retina
Content: genes co-expressed with the factor in samples of this tissue

Co-expressed genes (300):
MED16, SPHK2, ZNF524, RFX1, SLC35A4, BTBD2, RAB11B, MLST8, ZNF358, TMEM143, TIMM13, PPDPF, GPR137, NR1H2, SCAMP4, AP2A1, LYPLA2, MLLT1, ZNF628, SNX17, RABAC1, LAMTOR1, GET3, NDUFAF3, VEGFB,
PRAF2, PTPN23, PCYT2, GAMT, ZNF579, SCAND1, NCOR2, CLPTM1, SCYL1, ATP5F1D, MIEN1, TMEM184B, SCAMP3, CIC, BCKDK, MAP1S, MICOS13, DEAF1, JOSD2, RAB1B, VPS25, LRFN3, TADA3, SHISA4, COPE,
NDUFA11, ZNF574, TMEM115, TBC1D22A, ZNF580, RAB5C, HSPBP1, GPAA1, SLC25A11, SF3A2, SGTA, FGFRL1, SNAPC2, RNF26, DEXI, SMPD1, RNH1, POLR2E, NPRL3, MED15, ESS2, CDPF1, PIK3R2, TFPT, MPV17L2,
EPHX1, C19orf53, AC112497.1, FKBP8, TXN2, CCDC106, FBXW9, THAP7, SHARPIN, TMEM141, RNASEK, LENG1, RARA, MRPL28, ASMTL, PRR12, SLC25A6, NAT14, YIPF2, IDH3G, TBC1D10B, CASTOR1, RHBDD3, SELENOO, NRSN2,
PTPA, TRAPPC1, WFS1, DGCR6L, CHERP, ZC3H3, STX5, MRPL34, SH3GL1, WDR24, PHPT1, TMEM219, CC2D1A, COMT, COPS7A, ARL2, CPTP, XAB2, CUTA, ISOC2, SLC35E4, ZDHHC1, OTUB1, SLC61A1, RNF208,
MUL1, MAP2K2, UROS, CD81, PDK2, BABAM2, ALDOA, RAD23A, PACS1, NFIX, NDUFS8, RFXANK, DYRK1B, UBXN6, AKR7A2, ALG12, GEMIN7, ATP6V0C, CA5BP1, TCTA, SOX15, TRAPPC6A, ZNF319, CNP, BCAP31,
PEMT, TCF25, EHD3, CCDC124, R3HDM4, ZNF784, RABGGTA, LMF1, LMF2, JMJD8, ATP6V1F, DOLK, NSMF, PGLS, SSNA1, CDIPT, NUCB1, PRKCSH, LHPP, RBM42, TM9SF1, SLC39A3, TMUB1, ARAF, HEXIM2,
CASKIN2, PFKL, MPND, ABCD1, CDK2AP2, BET1L, SLC25A23, CUEDC2, FAM234A, NDUFA13, CHMP6, PIGQ, DDA1, SPATA20, ZBTB47, FBXL9P, AP2M1, FLYWCH1, PRR22, FLOT2, BBLN, PEF1, ETV2, TMEM129, ALG3,
MAP2K7, AP2S1, AMPD2, AC018755.16, AKT1S1, CHMP2A, DNAJC4, SLC6A8, ZNF777, FBRS, LRRC41, MIF, LRRC8A, MGRN1, FBXW5, CREB3, CTF1, SLC35B2, RPS15, RTL8C, NDUFB10, BSG, TBC1D17, NDUFA3, ELOB,
PIP5K1C, EPS15L1, AURKAIP1, LMAN2, TSC22D4, MYG1, C19orf47, MRPS2, RALY, MRTFA, CTSD, MVB12A, TOLLIP, NDUFB7, MRPL38, FHIP2B, ABCB8, RPL28, ZFPL1, KEAP1, FAM174C, TECR, ZNF444, SF3B5, UBTD1,
GPS1, ZNF653, TEX264, UQCR11, UBL7, ATG2A, EVI5L, CYB5R3, GTF2F1, ASPSCR1, RGS14, VPS18, ASPNAT, MRPL43, ROMO1, NUBP1, NINJ1, AIP, USF2, TOM1, FIS1, NPAS1, SAMM50, PPARD, TMEM256,
FIBP, BAD, ZNF865, GOT2, SPNS1, EIF3G, GALK1, INF2, RHBDD2, FDX2, CFAP184, PEX39, PRDX5, ATP13A1, B3GAT3, SAMD10, SERF2, RNF40, PGAP6, TMEM187, URM1, TMED1, CMC4, VASN, EPHX4
